Organism: Homo sapiens
Source: DisGeNET, all sources
Class: Disease or Syndrome

Score below 0.1, mostly text-mined (8):
CDA, LRP5, NPPA, TAC1, TGFB1, VDR, CCN4, SOST

Disease: Osteoarthritis, Spine
UMLS: C2350242
